ZNF598 (zinc finger protein 598, E3 ubiquitin ligase)
Homo sapiens, ChEA3 tissue library, hematopoietic

Content: genes co-expressed with the factor in samples of this tissue

Co-expressed genes (300):
DCAF15, ATXN2L, PRRC2A, SF3A2, NELFB, ANAPC2, ERF, TRAF7, ARHGDIA, KHSRP, HNRNPL, SCAF1, MAZ, SDF4, TELO2, U2AF2, SCRIB, MTA1, AKT1, PTBP1, KLF16, EEF2, PPP6R1, ZNF768, FBXL19,
PKN1, RALY, RPS2, BAG6, NEURL4, PIEZO1, ARHGEF2, TMEM259, HNRNPUL1, DAZAP1, UBALD1, PRR12, EIF4H, ZNF777, REXO1, ACTN4, NACC1, NDOR1, DVL1, GANAB, MGAT4B, ESRRA, INPPL1, CLCN7, CSNK1G2,
SLC4A2, SENP3, CIC, ZNF865, CCDC106, APH1A, RAB35, CAPN15, PPAN-P2RY11, HSF1, PLEKHM2, TRIM28, VARS1, KDM5C, GNB2, FBRS, RP11-958N24.1, MTSS2, FURIN, LRFN4, PNPLA2, NSMF, DGCR2, ZBTB12, HMGA1,
TSC22D4, SCYL1, YKT6, PSMD3, UBE2M, SART1, DDX54, ATAD3A, ATXN7L3, GRK2, GJD3, ZDHHC8, INTS1, CLASRP, ELK1, CEP131, RP11-1212A22.1, RBM42, DNM2, TLE5, MTA2, RAB5C, ABHD17A, CHPF2, DPP7,
HNRNPUL2-BSCL2, DGKZ, PCNX3, MAP7D1, NCOR2, ILF3, EIF5A, PBX2, TMUB1, PCSK4, NOP53, USP20, RPS2P5, ABHD16B, GNB1, RP11-343C2.11, HDAC10, PRPF19, EIF4G1, PPP1R9B, SBNO2, PKD1P1, INO80E, CNOT3, NOP9,
SLC2A4RG, KCNAB2, FZR1, SF1, HDGF, LMF2, SREBF1, GSK3A, SNRNP70, LMNB2, RAVER1, HIRA, IMPDH1, IRAK1, PPP1R12C, RAB40C, SSBP4, CLUH, ZNF316, TNRC18, CALM3, ARFGAP1, SREBF2, SEC61A1, BTBD2,
CCAR2, SBF1, USP19, SH3BP5L, CLPTM1, SRRT, FLNA, UPF1, TBC1D9B, PFKL, USP5, USF2, UBE2S, CENPB, RAC3, KLHL17, CHERP, PCYT2, LONP1, NRROS, ACAP3, SRRM2, EMD, ZNF787, KIFC2,
TMEM102, PHRF1, SUN2, GRK6, SNAPC2, EIF4A1, PGAP6, P4HB, CTC-281F24.5, NUP210, SLC52A2, ATN1, SLC75A1, CPSF1, ACADVL, BOP1, DLST, LENG8, PTPN23, UNC13D, MARK2, DDX39B, AP3D1, SURF4, MAF1,
SF3A1, ZNF219, MYH9, ATP2A2, ATP13A1, CARM1, DOT1L, LSM14B, TTLL12, NUCB1, AC005943.2, WDR5, SMG5, POLR2A, RHOT2, PCBP1, BLTP2, LRRC59, ISY1-RAB43, LAMP1, POM121, SND1, AJM1, CHMP4B, UBTF,
LRP5, ZYX, ZC3H3, STRN4, NFKBIL1, OPLAH, MOGS, RECQL4, RP11-5A19.5, TMEM129, CORO1B, H2AX, RPL28, WDTC1, NFE2L1, ZNF628, LEMD2, YBX1, EDC4, ACIN1, CAPN1, SLC39A7, TAOK2, SYMPK, RCC2,
CICP14, ZNF512B, RPL7A, MBOAT7, KMT2D, ATP1A1, RPL10A, ELF4, HYOU1, NCLN, HMG20B, TGFB1, ZC3H7B, DNAJC5, PNPLA6, SPINDOC, AP1S1, ARHGEF1, FBRSL1, MAPK8IP3, ARHGAP4, GATAD2A, RPS24, GRINA, PLXND1,
PPDPF, SZRD1, ACTR1B, H1-10, ARHGAP33, ARF5, SLC38A10, CIZ1, CSK, FGFRL1, LZTS2, MID1IP1, STK40, MSN, FSCN1, TRAF4, CFL1, RPS9, FBXW5, ARL8A, SPATA2L, SH3BP1, LTBP4, OGFR, GNA15
